GO term: L-aspartate biosynthetic process
Species: Saccharomyces cerevisiae S288C
Database: Gene Ontology annotations
Description: The chemical reactions and pathways resulting in the formation of aspartate, the anion derived from aspartic acid, 2-aminobutanedioic acid.
Identifier: GO:0006532
Synonyms: aspartate anabolism; aspartate biosynthesis; aspartate formation; aspartate synthesis
Parent terms: is a aspartate metabolic process; is a aspartate family amino acid biosynthetic process; is a dicarboxylic acid biosynthetic process
Aspect: biological process
Evidence codes: IBA biological aspect of ancestor; IMP mutant phenotype; RCA reviewed computational analysis

Genes annotated directly (4):
- AAT1 (aspartate transaminase AAT1): involved in, IMP PMID:33397945; RCA
- AAT2 (aspartate transaminase AAT2): involved in, IMP PMID:15780654; IMP PMID:9288922; IBA; RCA
- PYC1 (pyruvate carboxylase 1): involved in, RCA
- PYC2 (pyruvate carboxylase 2): involved in, RCA
